Disease: occipital horn syndrome
Species: Rattus norvegicus
Database: Rat Genome Database disease ontology annotations
Description: A metal metabolism disorder characterized by hyperelastic and bruisable skin, hernias, bladder diverticula, hyperextensible joints, varicosities, abnormal copper transport, and multiple skeletal abnormalities that has material basis in X-linked recessive inheritance of mutations in ATP7A on Xq21.1. This disorder is allelic to Menkes disease.
Identifier: DOID:0111272
Synonyms: EDS9; EDS IX; Ehlers-Danlos syndrome, occipital horn type; Ehlers-Danlos syndrome type 9; Ehlers-Danlos syndrome type IX; OHS
Parent terms: is a X-linked recessive disease; is a Ehlers-Danlos syndrome; is a cutis laxa; is a metal metabolism disorder
Evidence codes: ISO sequence orthology

Genes annotated directly (1):
- Atp7a (ATPase copper transporting alpha): ISO from CTD; ISO from OMIM; ISO from ClinVar PMID:10319589; 2 more
